Organism: Homo sapiens
Source: miEAA, miRPathDB GO Cellular component mature

microRNAs (60):
hsa-miR-103a-3p, hsa-miR-222-3p, hsa-miR-195-5p, hsa-miR-548h-3p, hsa-miR-5189-3p, hsa-miR-92a-3p, hsa-miR-200b-3p, hsa-miR-107, hsa-miR-4665-5p, hsa-miR-548as-3p, hsa-miR-6870-5p, hsa-miR-548z, hsa-miR-1296-5p, hsa-miR-4525, hsa-miR-548t-3p, hsa-miR-651-3p, hsa-miR-424-5p, hsa-miR-4505, hsa-miR-19b-3p, hsa-miR-3179, hsa-miR-4700-3p, hsa-miR-4758-3p, hsa-miR-3154, hsa-miR-19a-3p, hsa-miR-4310,
hsa-miR-497-5p, hsa-miR-5010-5p, hsa-miR-320e, hsa-miR-4694-3p, hsa-miR-7111-5p, hsa-miR-340-5p, hsa-miR-155-5p, hsa-miR-196a-5p, hsa-miR-7157-5p, hsa-miR-484, hsa-miR-4709-3p, hsa-miR-30c-5p, hsa-miR-1275, hsa-miR-26a-5p, hsa-miR-15b-5p, hsa-miR-548aa, hsa-miR-6838-5p, hsa-miR-503-5p, hsa-miR-16-1-3p, hsa-miR-21-5p, hsa-let-7b-5p, hsa-miR-200c-3p, hsa-miR-15a-5p, hsa-miR-5787, hsa-miR-218-5p,
hsa-miR-548bb-3p, hsa-miR-4723-5p, hsa-miR-101-3p, hsa-miR-92a-1-5p, hsa-miR-548ap-3p, hsa-miR-615-3p, hsa-miR-100-5p, hsa-miR-16-5p, hsa-miR-193b-3p, hsa-miR-548e-5p

microRNA set: transferase complex
